GO term: carbonate dehydratase activity
Species: Aspergillus nidulans FGSC A4
Database: Gene Ontology annotations
Description: Catalysis of the reaction: hydrogencarbonate + H+ = CO2 + H2O.
Identifier: GO:0004089
Synonyms: carbonic anhydrase activity
Parent terms: is a hydro-lyase activity
Aspect: molecular function
Evidence codes: IBA biological aspect of ancestor; IEA electronic annotation

Genes annotated directly (2):
- AN1805: enables, IBA; IEA
- ANIA_05611 (carbonic anhydrase canA): enables, IBA; IEA
